Organism: Mus musculus
Source: Alliance of Genome Resources disease annotations
Evidence codes: IEA electronic annotation

Associated genes (3):
- Crygf (crystallin, gamma F): implicated via orthology, IEA based on CRYGD (Hsa)
- Crygd (crystallin, gamma D): implicated via orthology, IEA based on CRYGD (Hsa)
- Cryge (crystallin, gamma E): implicated via orthology, IEA based on CRYGD (Hsa)

Disease: cataract 7
A cataract that has material basis in variation in the region 17q24.
Identifier: DOID:0110260
Synonyms: cataract 7, cerulean type; CCA1; cerulean cataract; congenital cataract, blue dot type 1; congenital cataract, cerulean type 1; CTRCT7
Parent terms: is a autosomal dominant disease; is a cataract
